CYB5R1
Homo sapiens, Harmonizome dataset Pathway Commons Protein-Protein Interactions

cytochrome b5 reductase 1.  (NCBI Entrez Gene Database, 51706)

Link: http://www.ncbi.nlm.nih.gov/gene/51706
Set type: interacting protein
Association: protein-protein associations from low-throughput or high-throughput protein-protein interaction data
Measurement: association by data aggregation

Genes (58):
SKP1, ATP5PF, RTN3, ARFGEF1, PIP4P1, EDC4, ATAD3A, ICAM2, FASTKD4, PRKDC, PREB, CUL1, BTRC, CERS2, ATXN10, SLIRP, IPO9, NEDD8, PRKN, UBQLN4, LRPPRC, MPV17, ATP5F1D, RTN4, MSN,
RNF213, SLC27A4, CHP1, TMEM192, XPO5, PPP2R5E, FBXW11, ATP5PD, ATAD3B, SCAMP3, RANBP1, ATP5PB, DAGLB, ACSL3, CYCS, ARFGEF2, SGPL1, ATP5PO, XPO4, CEP57, ATP2B1, PTGES3, ATP5F1B, UBC, HSD17B12,
HADHA, HADHB, TBC1D15, XPO1, GIMAP5, CNTNAP1, RANBP2, NCAPD3
